8-oxo-7,8-dihydroguanine DNA N-glycosylase activity
Aspergillus nidulans FGSC A4, Gene Ontology annotations

Catalysis of the removal of 8-oxo-7,8-dihydroguanine bases by cleaving the N-C1' glycosidic bond between the oxidized purine and the deoxyribose sugar.

Identifier: GO:0034039
Synonyms: 8-oxoG DNA N-glycosylase activity
Parent terms: is a oxidized purine nucleobase lesion DNA N-glycosylase activity
Aspect: molecular function
Evidence codes: IBA biological aspect of ancestor

Genes annotated directly (1):
- ANIA_06682 (8-oxoguanine glycosylase OGG1): enables, IBA
